# Inflammation

Organism: Rattus norvegicus
Source: miEAA, MNDR mature

microRNAs (2):
rno-miR-126a-3p, rno-miR-17-5p
